transition metal ion binding
Mus musculus, miEAA, miRPathDB GO Molecular function mature

microRNAs (7):
- mmu-miR-182-5p
- mmu-miR-25-3p
- mmu-miR-2861
- mmu-miR-466b-5p
- mmu-miR-466c-5p
- mmu-miR-466o-5p
- mmu-miR-501-5p
